# siRNA binding

Organism: Danio rerio
Source: Gene Ontology annotations
Aspect: molecular function
Evidence codes: IBA biological aspect of ancestor; IEA electronic annotation

Binding to a small interfering RNA, a 21-23 nucleotide RNA that is processed from double stranded RNA (dsRNA) by an RNAse enzyme.

Genes annotated directly (5):
- si:ch73-41e3.7 (si:ch73-41e3.7): contributes to, IBA
- arb2a (ARB2 cotranscriptional regulator A): contributes to, IBA
- prkra (protein kinase, interferon-inducible double stranded RNA dependent activator): enables, IBA
- ago2 (argonaute RISC catalytic component 2): enables, IEA
- tarbp2 (TAR (HIV) RNA binding protein 2): enables, IEA; IBA

Identifier: GO:0035197
Synonyms: small interfering RNA binding
Parent terms: is a regulatory RNA binding
